Organism: Homo sapiens
Source: ChEA3 tissue library, urinary
Content: genes co-expressed with the factor in samples of this tissue

Co-expressed genes (300):
ZNF283, ZNF8, ZNF829, ZNF850, ZNF230, ZFP30, ZNF714, ZNF568, MMS22L, LINC02210, ZNF546, SCAI, MTPAP, ZNF567, ZNF382, ZNF461, ATP6V0A2, AGO3, NRDE2, GTF2H2, MAPKAPK5, RBM28, ZNF451, ZNF570, SLC60A2,
SMYD4, ZNF483, IRGQ, CCDC150, ZFP82, ZNF549, LA16C-431H6.6, PTBP2, ZNF557, TRAPPC2, TYW5, SCO1, ZNF431, MPHOSPH9, PDE12, ZNF207, ZNF530, NAA25, DNAJC24, PSMG4, GK5, ZNF70, ZNF169, TOR1AIP2, ZNF225,
CEP43, ZNF529, MTO1, ZNF620, CPSF2, FBXO22, ZBTB25, MTBP, ZNF891, NOL9, MSS51, ZNF268, HAUS3, EXOSC6, CEP76, LRIG2, ZC3H14, NEU3, ZNF383, TCEANC2, CEP57L1, MORN3, SAR1B, P2RX5-TAX1BP3, GOSR1,
MTX3, ETF1P2, RP11-444E17.6, ANKLE2, ZNF793, TAF8, FAM227A, NCBP3, NUDT19, SLFNL1, ZNF639, ZNF264, SCAND2P, NUP42, AP4S1, ZNF566, RPS6KA5, SPATA21, ZBTB8B, NT5DC3, ZNF619, ZBTB8A, N4BP2L2, AC074019.2, FBXL20,
TSLIG3C, THAP6, CA6, TUBGCP4, CTD-2026D20.3, KCNJ14, XPNPEP3, AFG2A, TM2D3, TAS2R31, HELLS, AKAP5, PDCD6IPP2, C17orf75, BTBD18, CEP97, ZNF765, CTRC, RAD51D, GABPB2, ARL17B, AP5S1, ZNF674, RP11-63K6.1, ZCCHC8,
PTCD2, UBE3D, BCAS4, SPRYD4, UBXN2A, ABHD1, TCEANC, RP11-288K12.1, AMD1P4, PTGES3L, ZNF329, ECT2L, DDX55, ZNF17, CRX, DUSP28, BEND2, DFFB, ZNF716, OTUD3, ZNF724, ZNF587, ZNF445, MEIOC, TAS2R43,
FERRY3, PROSER3, ORC6, TMEM67, ART3, FAAP24, BCL2L14, ZNF99, HACE1, ZNF713, TRMT10B, FCAR, ASB18, IZUMO2, ZFP14, WDR73, DDX52, RPP14, CRLF3, IZUMO1, HINFP, LRRC37A9P, ADGRD2, RP11-673D15.8, CENATAC,
ZNF90P3, USP8, TLCD2, GPR82, TVP23C, FRRS1L, ZNF766, LAT2, ZNF224, TAS2R4, RP11-226E21.4, ATP8A2P2, CIMIP5, EMC3-AS1, PSPN, C3orf62, TAS2R50, RP11-286N22.8, MDM4, RDH13, TRIM59, FLJ42102, AP006285.1, AP006285.2, FAM221A,
VENTXP4, METTL2B, ZYG11A, CHST12, CA5A, ZSCAN12, GFI1B, SMG1P7, RP13-130D24.1, MPLKIP, DGKE, CEACAM8, MPV17L, TMEM161B, SLC25A16, PROX2, AL354828.1, ZNF7, LETM2, CASP16P, ZNF548, RPS6KB1, ZRANB3, MTRF1, LYRM7,
CYP3A43, A1BG, NLRP12, AC111200.2, RP11-849F2.7, RAD51C, OPRD1, RP11-77H9.1, COG8, LRCH3, ZNF273, SLC35E3, CACNA1A, DZANK1, OPA3, ELMOD3, PCBD2, RP11-333E13.4, STKLD1, AC016712.1, HMGB1P8, TRIM73, PRR27, AC105339.1, MDS2,
DNAJC5B, PAPOLG, YWHAQP5, IBA57, CCL16, HAMP, SLC19A4P, NUP43, RP11-648O15.1, RNFT2, AL353898.1, CCDC38, UQCRHL, AL049794.1, ESCO2, MED17, RP11-436M15.1, MRNIP, SUV39H2, ZNF26, AACS, GPN2, AC010287.1, TSPAN10, RP11-687F6.4,
HSPA8P3, GLRA1, FCRL2, RPS6P20, SRSF10, IL40, HEMK1, SENP5, STMND1, CACNB4, RP5-859M6.1, MRPS17P1, ARIH1, RP11-2I17.1, PIGL, ESCO1, ZBTB3, BMS1P1, DRAXIN, CTD-2521M24.4, ARL17A, RPAIN, S100PBP, RSPH10B2, RP11-270M14.1

Transcription factor: ZNF234 (zinc finger protein 234)
